UDP-alpha-D-glucose metabolic process
Saccharomyces cerevisiae S288C, Gene Ontology annotations

The chemical reactions and pathways involving UDP-alpha-D-glucose, a substance composed of alpha-D-glucose in glycosidic linkage with uridine diphosphate.

Identifier: GO:0006011
Synonyms: UDP-glucose metabolism
Parent terms: is a nucleotide-sugar metabolic process
Child terms with annotated genes: UDP-glucosylation (1)
Aspect: biological process
Evidence codes: IBA biological aspect of ancestor; IDA direct assay; IEA electronic annotation; IGI genetic interaction; IMP mutant phenotype

Genes annotated directly (4):
- PGM1 (phosphoglucomutase PGM1): involved in, IGI with PGM2 PMID:9252577; IEA
- PGM2 (phosphoglucomutase PGM2): involved in, IGI with PGM1 PMID:9252577; IEA
- UGP1 (UTP glucose-1-phosphate uridylyltransferase): involved in, IDA PMID:22132858; IMP PMID:7588797; IGI with PGM1 PMID:9252577; IGI with PGM2 PMID:9252577; 3 more
- YHL012W (UTP--glucose-1-phosphate uridylyltransferase): involved in, IEA; IBA

Further genes annotated to more specific terms (1):
- KRE5 (Kre5p)
